GO0071243 cellular response to arsenic containing substance
Mus musculus, miEAA, miRWalk GO mature

microRNAs (2):
- mmu-miR-34b-5p
- mmu-miR-149-5p
